GO0070412 r smad binding
Homo sapiens, miEAA, miRWalk GO mature

microRNAs (63):
- hsa-let-7a-3p
- hsa-miR-1-3p
- hsa-miR-101-3p
- hsa-miR-10b-5p
- hsa-miR-1226-3p
- hsa-miR-124-3p
- hsa-miR-130a-3p
- hsa-miR-130b-3p
- hsa-miR-139-5p
- hsa-miR-146a-5p
- hsa-miR-149-5p
- hsa-miR-155-5p
- hsa-miR-15a-5p
- hsa-miR-16-5p
- hsa-miR-17-5p
- hsa-miR-181a-5p
- hsa-miR-182-5p
- hsa-miR-186-5p
- hsa-miR-18a-3p
- hsa-miR-18a-5p
- hsa-miR-192-5p
- hsa-miR-193b-3p
- hsa-miR-199a-5p
- hsa-miR-19a-3p
- hsa-miR-19b-3p
- hsa-miR-200a-3p
- hsa-miR-200b-3p
- hsa-miR-20a-5p
- hsa-miR-21-5p
- hsa-miR-214-3p
- hsa-miR-215-5p
- hsa-miR-221-3p
- hsa-miR-222-3p
- hsa-miR-224-5p
- hsa-miR-23b-3p
- hsa-miR-26a-5p
- hsa-miR-26b-5p
- hsa-miR-29b-3p
- hsa-miR-29c-3p
- hsa-miR-301a-3p
- hsa-miR-30a-5p
- hsa-miR-320a-3p
- hsa-miR-320c
- hsa-miR-324-5p
- hsa-miR-331-3p
- hsa-miR-335-5p
- hsa-miR-342-3p
- hsa-miR-34a-5p
- hsa-miR-375-3p
- hsa-miR-377-3p
- hsa-miR-424-5p
- hsa-miR-454-3p
- hsa-miR-455-3p
- hsa-miR-483-3p
- hsa-miR-484
- hsa-miR-520h
- hsa-miR-532-3p
- hsa-miR-652-3p
- hsa-miR-744-5p
- hsa-miR-769-3p
- hsa-miR-92a-3p
- hsa-miR-93-5p
- hsa-miR-99a-5p
